Organism: Rattus norvegicus
Source: Reactome, Enrichment Map gene sets
Note: members projected from human orthologs

Genes (2):
- Bak1 (BCL2-antagonist/killer 1)
- Bid (BH3 interacting domain death agonist)

Pathway: Activation and oligomerization of BAK protein
Identifier: 10184311
